Organism: Homo sapiens
Source: Harmonizome dataset TISSUES Text-mining Tissue Protein Expression Evidence Scores
Set type: tissue
Association: protein-tissue associations from automated text-mining of biomedical literature
Measurement: association by text-mining

Genes (1646):
IL3, CSF2, CD34, CD33, IRF8, CSF3R, KITLG, FLT3, EVPL, HOXA10, SPIN2A, SPIN2B, CCL23, MEIS1, FUT4, RGMA, PAXBP1, CSF3, RUNX1, CSF1R, RUNX1T1, THOC1, DEF8, L3MBTL3, ITGAM,
NUP98, CCL13, CXCL12, SPI1, GFI1, HOXD9, MATK, SPTA1, ELL3, STAT3, HOXA9, VENTX, ARIH2, IL4, ZMYM3, THPO, NUDCD1, GRB2, CCL3, PTPN11, CDX4, EPO, GMPS, JAK2, IRAK1BP1,
L3MBTL1, GATA2, SRC, ABL1, THOC5, CSF2RA, HOXD13, ECM2, IRS1, CD38, GAB2, TNF, MLLT1, SOCS3, CCR1, IRF2, ELL2, CYBB, FER, CD19, ELANE, HOXB4, INSR, TLR4, ACP3,
FNBP1, LCK, FANCC, GABPA, MPO, ALB, IL21R, KMT2A, HEMGN, RMDN3, RARS1, IL6, MPL, IL7, CD36, MYB, IFNA1, HINFP, SCARB1, ELL, PRKCB, LIM2, AKT1, SCARB2, CCL2,
SNX2, CCL15, CSF1, IGF1, FZD4, STX7, LYZ, ICAM1, PTPN13, SMOC2, CD68, TLR2, ERG, FTH1, FTL, AXL, ARAF, EGR1, GRK3, CDA, DECR1, IL2, MGST2, CD7, IL10,
FN1, PTGS2, CEBPB, HCLS1, DCK, HOXB8, RNF2, CDC45, MMP9, RPS6KB1, KLF7, KIT, CD4, JARID2, HNRNPA1, CDKN1A, SOD2, TRIB2, TFRC, GAS2, EIF4EBP1, NOS2, HLF, QRSL1, FBXW7,
EPOR, OSTM1, HBA1, CAT, MYD88, TF, TGFB1, SUPT20H, HBA2, BMI1, CASP3, MRC1, G6PC3, TCF3, AADACL3, ALPG, ID1, SLA, IL11, ALPL, ALPP, MNDA, ETS2, HMOX1, PRKN,
VAV1, MN1, MYC, LMO2, DICER1, JUN, IRS4, SIAH2, ARHGEF1, NFKBIA, APOE, IRS2, ZBTB32, PF4, CBFA2T3, THY1, MAP4K1, TAFAZZIN, NF1, CD79A, STAT1, TLR3, TAS1R1, RTKN, CUL4A,
ITGA2B, JAK1, F3, DUSP4, DNAH8, TNFRSF9, CCR2, CCR5, LYL1, FES, ATF5, PLEK, FOSL2, TLR9, NOTCH1, PLA2G1B, SWAP70, CD40, ZSCAN1, CD80, FCGR1A, CARD17P, NR2F6, VCAM1, CEACAM8,
CXCL8, WNT3A, CD163, SYK, ALOX5, CRP, CXCL10, IRF1, DUSP5, BCR, TSPO, GPX1, KLF4, ACP5, ZHX2, ETV3, VAMP8, ITGB3, ATAD3A, CD164, IL1A, PSMB4, CTSK, HAX1, GPX5,
GPX4, SELP, TYK2, C5AR1, TP53, AK2, SOCS2, CALM1, CALM3, CALM2, ITGA4, CR1, EDA, GUSB, PLG, ITGAL, MAPK8, PLVAP, ATP5PF, HP, CISH, INS, ABCA1, CD40LG, SKP2,
FGF2, CD44, CD86, NR2C2, MZF1, HMGB1, HPR, SEBOX, PPCS, CXCR2, VWF, ANXA5, HAMP, NOTCH2NLA, ID2, IL31, PPARG, CDK1, IL1B, CCL5, HSPA4, PNN, SLC17A5, TNFSF11, PIGA,
FOS, LTF, PTGS1, LYN, TLR7, CTSD, TNFRSF11B, NFATC1, G6PD, FCGR2A, TRAF6, HLA-B, LAMP1, SELE, FASLG, IL1RN, TNFRSF1A, CD47, LDLR, PTPRC, SPP1, LY96, P2RX7, CSN1S1, CTSS,
PPBP, C3, TLR1, MMP2, CXCL1, RAC3, RAC1, ARG1, GOT2, NOS3, ABCG1, IFNB1, HBG2, F2, NFAT5, S100A9, VEGFA, APOA1, GOT1, CTSB, TIMP1, GJB6, NT5E, MAPK14, CD276,
CXCL2, SIRPA, LPA, CD55, HCK, LPL, NLRP3, IL2RA, STAT6, PTGDS, IL18, PCNA, IRF3, GP1BA, CLEC7A, F8, CXCL9, PTH, DCSTAMP, GLB1, MGAM, TNFRSF1B, B2M, CX3CR1, HDAC11,
APOB, BCL2L1, NCAM1, TLR6, IRAK1, MMP1, SERPINC1, FGR, SELL, BAX, NFE2, CALCR, GYPE, NR3C1, MIF, CCL4, IRAK4, MAPK3, ACE, HLA-C, PCLAF, CTSG, TYROBP, GBA1, CD59,
HLA-DRB1, PLA2G4A, IL13, ADA, SPG7, ITGB2, CCL22, LGALS3, CCL17, GSR, PLAU, GP9, ITGA2, PARP1, HBB, MST1, GAPDH, RNASEH2A, TREM1, PTPRD, IL12B, RELA, CA2, REL, TLR5,
LBP, HSPD1, PPARA, CD63, PLA2G2A, PRF1, GYPA, IL17A, LPO, PTPN12, MEFV, PTPN3, IL34, FOXP3, CD5, PLAT, CREB1, CD209, PGM1, GYPC, ACTG1, CD14, ACHE, ITGA5, CALCA,
HLA-A, DNTT, TAC1, CD83, CYGB, CD9, MMP3, RHD, CCR3, IL23A, PDGFRB, F7, SLC11A1, THBD, F2R, MMP12, EPB41, B3GAT1, ANK1, BCKDHA, LTA, PROS1, PON2, CCL7, ITGAX,
CX3CL1, LEP, ESAM, PLA2G10, CD58, KNG1, FCGR3A, PKLR, CD69, PON1, AGER, NOD2, PKM, GSTA3, CCR7, GSTA4, GSTA2, SERPINE1, IFNG, BGLAP, MBP, NELFCD, ACTB, TLR8, FCER2,
OLR1, IKBKB, CCL8, SLC4A1, NPS, GSTA1, EDN1, CP, PTGES, FCGR2B, SEC23B, OSCAR, LOX, CXCR3, HBE1, CXCL5, AIF1, SLC40A1, TXN, PRTN3, CD1C, CASP8, MGAT4C, POMC, TBXAS1,
KLF1, CHIT1, CCL20, RELB, TNFRSF11A, MERTK, RHCE, SERPINA1, TNFSF10, PDGFB, HLA-E, NFKBIB, PTAFR, MBTPS1, CCL18, BTK, FLT1, F5, HDAC9, ICAM4, GP6, ICAM3, IDO1, S100A8, IRAK3,
MAFB, CXCR1, KAT5, NAAA, MTOR, PTGER4, NFE2L2, ERVW-1, SELPLG, SPTB, ANXA1, CD200, CCL4L2, CCL4L1, ADAM17, ACKR1, HIF1A, HSP90AA1, MAF, TREM2, CDC42, THBS1, FPR2, HRAS, CCL21,
APOH, SFTPD, ADCY2, WAS, SAA1, OAT, SCN2A, CTSL, CBL, PDE4A, CTSC, CFI, HAVCR1, BMP2, IL15, INPP5D, OSM, CD46, CCR6, CIITA, ALOX15, CEL, CNR1, CAMP, TFPI,
VCL, MARCO, P2RY6, RAP1A, SCARF1, PGF, RIGI, RHAG, SLC2A1, CXCL11, CD22, COX5A, BSG, RAC2, MOG, HBD, PLA2G7, CASP9, SOCS1, AZU1, GGT1, FGF1, CCL19, ESR1, MMP13,
PTK2B, CFP, NGF, CTLA4, HK1, CD1B, TNFSF9, TNFSF13B, IL6R, CD1D, MIR146A, PLCG2, IL5, MITF, SLC11A2, ANTXR1, IFNAR2, PGK1, CCND1, GATA1, GFAP, CLEC6A, TIMP2, VIPR1, IRF7,
TGFB2, HLA-DPA1, CD2, AIM2, PTS, CFH, SRGN, CADM1, P2RY2, MFGE8, TAT, PSMA7, MMP7, ODC1, HPX, ZFPM1, TCIRG1, ENO2, ICAM2, IFNA2, PTGIR, APCS, LY75, CD200R1, SAG,
TAL1, OCSTAMP, SERPINB1, PROM1, MSR1, GZMB, CCL24, NLRC4, IRF6, TIRAP, APP, PTPN6, PI3, FPR1, RUNX2, H3-7, CCR8, CXCR4, TUBB1, ITGAD, H3-3B, H3-3A, JAK3, IFNGR1, KLHL25,
HMGA2, CD1A, LTB4R, LAMP2, CD207, OSTC, MMRN1, NOD1, F12, LCN2, MAP2K3, RETNLB, VDR, SLPI, F10, F13A1, C1R, C1S, IL1R1, GFI1B, ITGAE, RPS19, IGHV3-30, NBEAL2, EIF2S1,
SPN, DNM2, CXCL14, GP5, LAMP3, PRNP, SERPINB2, GUCY2C, HSPA8, GSN, CXCL16, CSK, BPI, SERPINF2, FSCN1, PSMC6, C3AR1, CXCR6, BDNF, LAP3, ATG5, TRIM37, FECH, BCL11A, FYB1,
RETN, HDAC7, CCL11, GPI, GJA1, MMP8, AFF2, CLEC5A, NOX1, FYN, ANXA2, ACOT1, HFE, MMP14, SERPINB6, MAPKAPK2, CDH1, DUOX1, PDXK, NPR1, CST3, PFKM, CTRL, ATP12A, CD53,
MAPT, ATP4A, LAIR1, DUOX2, CTSA, RDH11, CLEC4E, ALOX12, NUDC, BCHE, TBX21, HSH2D, PAX5, STAB1, CD74, H2AC20, H2AC18, H2AC19, ALAS2, CD93, CAV1, TBK1, ANG, STAT2, LGALS7,
CALR, PHYH, RAB27B, LGALS1, SPARC, PXN, NDUFAB1, PTHLH, LEPR, ADAMTS13, VIP, SAMHD1, AFP, IL16, CD48, CEBPE, RARA, PLCG1, STAT4, TMSB4X, IMMT, GATA3, TSLP, RIPK1, HBEGF,
CD151, IFT122, SP1, AHSP, NPTN, SERPING1, F9, FCN1, FDPS, S100B, GC, ZC3H12A, HSF1, REN, RGS18, IL12RB1, MAEA, EIF2AK3, CLCN7, HMGCR, AKR1B1, MAP3K8, CCN2, SIGLEC15, HLA-G,
CPM, DLL1, CCL1, S100A12, RBP3, TYR, NR1H3, EEF2, FOSL1, SOAT1, CXCL13, IFNAR1, RET, GCG, KRAS, CD8B, PTBP1, KDR, CEBPD, LMNA, MLANA, TACR1, CCL3L1, LTA4H, TRPM3,
IRF5, MYH9, ATP6V0D2, NBPF10, IRAK2, PTPN1, CD52, FSCN3, ATF3, RETREG1, CLEC4C, TCHH, IRF4, GPNMB, TBXA2R, NGFR, IFIT2, MMP25, SIGLEC14, TRAC, LTC4S, LYVE1, FSCN2, COG2, CDH5,
EIF4B, S1PR1, LITAF, MIR223, ADAM8, BMP7, TNFRSF12A, SH3BP2, DPP4, BCL2, NLRC5, SERPINA4, VASP, TPM1, COL1A2, MAP2K1, IL10RA, CIB1, MX1, EPX, C4A, GAS6, EIF2AK1, PLAUR, RGS1,
CCND3, TNFRSF6B, SAA2, ADRB2, KEL, EDNRA, RAG2, JUND, HDC, HBS1L, SMAD2, ADAM10, PMEL, ISG15, DMTN, SP6, ADORA2A, RIPK2, LCP2, ALAD, MON2, VIPAS39, GNA15, HSPA1A, CYP27B1,
IL32, CNR2, NLRP1, ETS1, VEGFC, NPRL3, HMBS, MB, NCF1C, IL7R, ATP11A, CD300LF, ANPEP, TNFSF4, ADGRE5, GNLY, CMKLR1, CYB5A, ALAS1, NOX4, FCER1A, EIF5, TADA1, OR10A4, TLN1,
CYSLTR2, BMP6, ADSL, ANGPT2, CLEC4A, MAPK1, CDAN1, NCF1, RAG1, ART1, NR3C2, BCAM, EGFR, MMD, AP3M2, ACO1, AHR, ZNF85, IL22, MRAP, DCT, STING1, TG, SLC6A7, PROCR,
CD81, PLIN2, CYP1A1, RAPGEF3, MTHFR, SERPINB9, PCDH8, CYBA, GABARAP, UBE2O, CD24, WDR76, ABO, EIF2S2, BPGM, LGALS9, CAST, MARK3, TNFSF18, CLEC1B, MST1R, TYMP, FCER1G, KCNN4, STAT5A,
GNA11, DNAJB1, GDF15, FKBP4, SEMA7A, PDE4B, PLA2G15, TNC, PLD2, SP110, PRL, GLS2, TRAF1, FCN2, GSTM2, UROS, ADGRE1, HAVCR2, VPS33B, SPHK1, CD27, CETP, RNASE3, CTSE, MBL2,
STX18, HBZ, NDUFA5, SIGLEC7, FAAH, IL19, HCAR2, FABP9, SIRT1, NFKB1, FERMT3, LCAT, CCNT1, GDNF, CCL16, GP2, AGTR1, PPIA, KLRB1, SERPIND1, CD8A, SLC25A30, ARL6IP5, APOBR, SLC4A3,
EIF4E, CD226, ST8SIA2, CDSN, HLA-DPB1, IFI16, C1QB, MSN, VIL1, HRG, MAP3K7, TUBB, TYRO3, TRIAP1, CD180, CD70, CREBBP, AAAS, SDC1, ANXA4, DDIT3, ADD2, LILRP1, IL27, UNC93B1,
PNP, ANGPT1, GPR68, SMPD1, EIF4G1, ITGA6, MX2, UBAP1, UBE2H, MYLK, CXCL6, TPT1, LCA10, FABP4, ART4, CA1, TET2, GZMA, CANX, C1QA, SLC7A13, OCLN, CYSLTR1, ADCY8, P2RX4,
NFATC2, EIF1AX, SST, AHSG, PPIG, UBE2K, APOBEC3A, LILRB1, TNFRSF18, SIGLEC11, VIM, HRH4, CALD1, ITGB1, ATM, ELAVL1, GPR84, ADORA3, C1QBP, CHI3L1, CDK4, RAP1B, LATS1, GADD45B, ERBB2,
ADCY7, TREML1, VSIG4, CD6, MIXL1, ADCY9, ACP2, PRDX5, APEH, P2RX1, MMP10, CERK, VAV3, NAMPT, CTTN, BCL2L11, KDM6B, APOBEC3G, ACAT1, ABCB1, SERPINE2, TNFRSF8, CRKL, LILRA6, CFB,
CPB2, P2RY12, MAPK9, RBFOX3, EIF1AY, CYP2E1, RPS14, JMJD6, PRDX1, HECA, GPR15, KLRK1, SMAD3, TLR10, LMAN1, GSS, SIGIRR, CD37, SOST, NAA50, TPMT, TJP1, ATF4, SERP1, FPR3,
IFNL1, PANX1, HDAC2, CRH, GPBAR1, DNASE1, PTK2, CRNN, NCF2, CD72, ATP6V0A1, PTPRO, NPM1, TFR2, P4HB, GBP1, PF4V1, RARRES2, CLEC10A, GPLD1, HPSE, H2BC7, H2BC4, TFEC, HBM,
CNPY3, AK5, SERPINA2, DEFB4A, DYNLRB1, CYP2B6, CBLIF, CXCL3, IL4R, PGM3, IBSP, LAT, IL18BP, ANTXR2, THRA, EGR2, CD84, ADGRE2, CD274, LDHA, IFIT1, CD1E, TTR, FBL, DHFR,
HOOK3, MARCKSL1, SQSTM1, HRH2, FBLL1, LILRA2, PHB2, IRF9, ORAI1, HLA-DMA, NES, UBE2D2, KRT84, CD302, CYLD, DUSP1, SSB, XBP1, KEAP1, SEMA4D, IL33, ADCY4, C5, UBE2S, S1PR2,
MAPK11, NCR1, ROMO1, RPS6KA5, NRP1, CARD9, RAB27A, CACNA2D4, MKI67, ITGAV, AIFM1, COL1A1, NINJ1, POU2F3, CMA1, RNASE1, TGM2, CAMK2B, STIP1, SRRM1, CLEC2D, MGP, GNAQ, GTPBP6, TRPC1,
MCAM, A2M, SIL1, PLTP, SPIB, ENGASE, SP7, SMPD2, TAPBP, HSP90B1, XIAP, CD177, GPAT3, SLC1A2, SIRPB1, CCT4, PSMB10, GNAZ, NBPF8, FURIN, SLC9A1, KRT83, GCH1, ANXA7, IL31RA,
CLDN5, CEACAM6, LILRB2, LPAL2, CSNK2B, F11R, ADCY5, TNFAIP3, ATRN, IL1R2, FLNA, ACKR3, CSNK2A1, WT1, TH, FGFR1, CCR4, IFNA21, SDC2, ATF2, DDR1, NOS1, ATG7, STOM, EEF1A1,
ADCY1, ADCY3, BST2, IL2RG, RPS6KA1, H2AC14, H2AC7, H2AC12, RNASEL, H2AJ, H2AC8, H2AC4, MED10, LIPE, MACROH2A2, YME1L1, CFTR, CDK9, H2AC17, H2AB1, H2AB2, AGO2, H2AZ2, HLA-DRB4, S1PR3,
ITGB6, H2AC11, H2BC26, H2BC18, H2BC9, ADO, ZNF175, MAFG, IGFBP3, GLUL, H2BC5, DOK2, SLAMF1, NRAS, HAS1, ADCY6, PPID, H2BC1, IRGM, IDE, CASR, ADGRE3, ALCAM, PDGFC, CD300A,
KRT16, CHRNA4, CLPS, MAG, OPRM1, FLOT1, TIMP3, ADCYAP1, GCLC, HPS1, DDX41, CD3E, SMUG1, GPR18, PDGFA, ADCY10, SRI, P2RY14, MACROH2A1, CLEC11A, BTNL2, RHPN1, SLC1A3, PABPC1, ASXL1,
LPCAT2, DCN, USF2, ISG20, DTWD2, FCN3, LRP5, MET, EFNB2, SIGLEC9, DUSP2, RHOB, IL20RB, COMT, P2RY11, PPAN-P2RY11, MAOB, FEM1A, NPHS1, ENTPD5, TRPC3, TAB1, CBS, PTPA, PSMD4,
SIGLEC1, NPC1, PML, SH2D1A, CPN1, LRRC3, PLD1, PTPRU, ZBTB46, FBXO9, OTC, ENTPD1, AIRE, ALK, EZR, TPI1, IMPDH1, DKK1, CXCR5, IFNGR2, KLKB1, ICOSLG, PIK3C2A, CLEC2B, TRPC4,
FAU, SETD2, CA4, NSL1, PYGB, HJV, LTB, ACOD1, PYGL, CES1, AK1, F2RL1, ABCB7, TIA1, FUT7, MME, PYGM, ANKRD26, IL9, MADCAM1, WARS1, NFYA, TNFRSF14, ITPRID2, AOAH,
MUC1, SLC6A4, CHID1, IFNA17, CNP, CLEC4D, APOA2, GGT2P, CDKN2D, CH25H, MSLN, MAP3K5, DMGDH, OSMR, BECN1, SH2B3, EBI3, LTBR, ATF6, ATG16L1, GPX3, DYSF, PDS5B, EIF4H, CARTPT,
NLRP6, PTGDR, CCL14, EPCAM, TIPARP, XCR1, PTGDR2, NUCLEOLIN, SLC35G5, SCG2, TGFB3, ATR, SSR1, XCL1, IREB2, AQP4, TNFSF8, VCAN, MDH1, PTH1R, ADGRG6, POLDIP3, GRN, CD28, BACE1,
PSEN1, ATP6V0A2, SDC4, NFKBID, RAP2B, VNN2, CDKN2A, GLS, PTPN2, PDCD1, PIAS1, TUBA1A, MLX, OAS1, ITGB7, MAMDC4, M6PR, CSTB, PDE5A, KLRC1, PPP1R14A, SORD, EML1, FOLR2, SNORA29,
PIK3CG, PROC, TSHR, SYP, MASTL, YWHAQ, PAPSS1, LILRA1, GNGT1, ITGB8, NR4A1, RETREG3, ESR2, CCL26, IL20RA, STX2, SULT1A4, LALBA, ADAM12, BCL6, EPB42, CTSZ, CAMK2G, CYP27A1, EEF2K,
CDC37, PGD, AGO1, TENT4A, SIGLEC10, HRH1, LGALS8, LILRB4, TNFSF14, NR1H4, TPST1, KNTC1, CNTF, CNTN5, SLC6A6, CD163L1, IFIT3, TRPV1, VSTM1, STAP1, SMARCA2, COL18A1, ACAN, LSP1, MICA,
KLRD1, KLF2, PNPLA2, GAL, BCL2A1, DCX, ITPA, AOC3, ZNF185, PVR, MAPK10, TSKU, TFE3, CCNB1, TAP1, TOLLIP, RAB21, ABCB10, ADORA2B, CD244, JDP2

Gene list: myeloid progenitor cell
One of the two stem cells derived from hematopoietic stem cells, the other being the lymphoid progenitor cell. Derived from these myeloid progenitor cells are the erythroid progenitor cells and the myeloid cells. (BRENDA Tissue and Enzyme Source Ontology, BTO_0004730)
